# Bnar Syndrome

Organism: Homo sapiens
Source: Harmonizome dataset DisGeNET Gene-Disease Associations
Set type: disease
Association: gene-disease associations curated from genetic association studies
Measurement: genetic association by data aggregation from genome-wide association and other genetic association studies

BNAR syndrome is a very rare multiple congenital anomaly syndrome characterized by a bifid nose (with bulbous nasal tip but not associated with hypertelorism) with or without the presence of anal defects (i.e. anteriorly placed anus, rectal stenosis or atresia) and renal dysplasia (unilateral or bilateral renal agenesis) and without intellectual disability. BNAR syndrome is phenotypically related to Fraser syndrome and oculotrichoanal syndrome (see these terms). (Orphanet Rare Disease Ontology, Orphanet_217266)

Genes (3):
FREM1, FRAS1, FREM2

Link: https://www.disgenet.org/browser/0/1/0/C4303547
